# E2F4 (E2F transcription factor 4) (part 5 of 5)

Organism: Homo sapiens
Source: GTRD 20.06
Method: at least one ChIP-seq meta-cluster of the factor in the promoter, -1000 to +100 bp from the transcription start site

Bound genes, continued:
SH3BP2, SH3BP5, SH3GL1, SH3GL2, SH3GL3, SH3GLB1, SH3GLB2, SH3PXD2B, SH3TC1, SH3YL1, SHANK1, SHARPIN, SHB, SHBG, SHC1, SHC4, SHCBP1, SHF, SHFL, SHKBP1, SHLD1, SHLD2, SHLD3, SHMT1, SHMT2,
SHOC2, SHOX2, SHPK, SHPRH, SHQ1, SHROOM1, SHROOM3, SIAE, SIAH1, SIAH2, SIDT2, SIGIRR, SIGLEC15, SIGMAR1, SIK2, SIK3, SIKE1, SIL1, SIN3A, SIN3B, SINHCAF, SIPA1, SIPA1L1, SIPA1L1-AS1, SIPA1L3,
SIRAL1, SIRAL2, SIRPA, SIRT1, SIRT2, SIRT3, SIRT4, SIRT5, SIRT6, SIRT7, SIVA1, SIX1, SIX4, SIX5, SKA1, SKA2, SKA3, SKAP2, SKI, SKIC2, SKIC3, SKIC8, SKIDA1, SKIL, SKP2,
SLA, SLAIN2, SLBP, SLC10A3, SLC10A7, SLC11A2, SLC12A2, SLC12A2-DT, SLC12A4, SLC12A5, SLC12A5-AS1, SLC12A6, SLC12A7, SLC12A9, SLC12A9-AS1, SLC14A1, SLC16A1, SLC16A10, SLC16A13, SLC16A3, SLC16A5, SLC16A6, SLC16A9, SLC17A7, SLC18B1,
SLC19A1, SLC19A2, SLC1A3, SLC1A4, SLC1A5, SLC20A2, SLC22A17, SLC22A23, SLC22A31, SLC22A4, SLC22A5, SLC23A1, SLC23A2, SLC24A1, SLC25A1, SLC25A10, SLC25A11, SLC25A12, SLC25A13, SLC25A14, SLC25A15, SLC25A16, SLC25A17, SLC25A19, SLC25A20,
SLC25A22, SLC25A23, SLC25A24, SLC25A25, SLC25A26, SLC25A27, SLC25A28, SLC25A29, SLC25A3, SLC25A32, SLC25A33, SLC25A35, SLC25A36, SLC25A37, SLC25A39, SLC25A4, SLC25A40, SLC25A42, SLC25A43, SLC25A44, SLC25A45, SLC25A5, SLC25A5-AS1, SLC25A6, SLC26A1,
SLC26A2, SLC26A6, SLC27A2, SLC27A4, SLC27A5, SLC28A2-AS1, SLC29A1, SLC2A1, SLC2A10, SLC2A11, SLC2A13, SLC2A4, SLC2A4RG, SLC2A8, SLC2A9, SLC30A1, SLC30A3, SLC30A4, SLC30A5, SLC30A6, SLC30A6-DT, SLC30A7, SLC30A9, SLC31A1, SLC31A2,
SLC33A1, SLC33A2, SLC35A1, SLC35A2, SLC35A3, SLC35A5, SLC35B1, SLC35B3, SLC35B4, SLC35C1, SLC35D1, SLC35D3, SLC35D4, SLC35E1, SLC35E2B, SLC35E3, SLC35F2, SLC35F3, SLC35F5, SLC35F6, SLC35G1, SLC35G2, SLC35H1, SLC36A1, SLC36A4,
SLC37A2, SLC37A3, SLC37A4, SLC38A1, SLC38A10, SLC38A12, SLC38A2, SLC38A2-AS1, SLC38A4-AS1, SLC38A5, SLC38A6, SLC38A7, SLC38A9, SLC39A1, SLC39A10, SLC39A11, SLC39A13, SLC39A14, SLC39A3, SLC39A6, SLC39A7, SLC39A8, SLC39A9, SLC3A2, SLC40A1,
SLC41A2, SLC41A3, SLC41A3-AS1, SLC43A1, SLC43A2, SLC43A3, SLC44A1, SLC44A2, SLC45A3, SLC45A4, SLC46A1, SLC46A3, SLC48A1, SLC49A3, SLC49A4, SLC4A1AP, SLC4A2, SLC4A7, SLC50A1, SLC52A2, SLC5A3, SLC5A6, SLC60A1, SLC60A2, SLC60A2-DT,
SLC66A1, SLC66A2, SLC66A3, SLC67A1, SLC68A1, SLC6A4, SLC6A6, SLC6A8, SLC71A1, SLC71A2, SLC71A3P, SLC75A1, SLC7A1, SLC7A11, SLC7A4, SLC7A5, SLC7A5P1, SLC7A6, SLC7A6OS, SLC7A7, SLC8A2, SLC8A3, SLC8B1, SLC9A1, SLC9A2,
SLC9A3-OT1, SLC9A5, SLC9A6, SLC9A8, SLC9B1, SLC9B2, SLC9D1, SLCO2B1, SLCO3A1, SLCO4A1, SLEAR, SLF1, SLF2, SLFN11, SLIRP-OT1, SLK, SLMAP, SLTM, SLU7, SLX4, SLX4IP, SLX9, SMAD2, SMAD3, SMAD4,
SMAD5, SMAD6, SMAD7, SMAGP, SMAP1, SMARCA2, SMARCA4, SMARCA5, SMARCAD1, SMARCAD1-DT, SMARCAL1, SMARCB1, SMARCC1, SMARCC2, SMARCD1, SMARCD2, SMARCD3, SMARCE1, SMC1A, SMC1B, SMC2, SMC3, SMC4, SMC5, SMC6,
SMCHD1, SMCO4, SMCR8, SMDT1, SMG1P1, SMG1P3, SMG1P5, SMG5, SMG6, SMG7, SMG7-AS1, SMG8, SMG9, SMIM10, SMIM10L1, SMIM10L2A, SMIM10L2B, SMIM12, SMIM13, SMIM14, SMIM14-DT, SMIM15, SMIM19, SMIM2-AS1, SMIM20,
SMIM26, SMIM29, SMIM30, SMIM5, SMKR1, SMNDC1, SMOX, SMPD1, SMPD2, SMPD3, SMPD4, SMPD4BP, SMPD4P1, SMPDL3A, SMS, SMTN, SMU1, SMURF1, SMYD2, SMYD3, SMYD4, SMYD5, SNAI3, SNAI3-AS1, SNAP23,
SNAP25-AS1, SNAP29, SNAP47, SNAPC1, SNAPC2, SNAPC3, SNAPC4, SNAPC5, SNAPIN, SND1, SNF8, SNHG1, SNHG10, SNHG11, SNHG12, SNHG15, SNHG16, SNHG17, SNHG19, SNHG20, SNHG21, SNHG25, SNHG29, SNHG3, SNHG31,
SNHG32, SNHG33, SNHG4, SNHG5, SNHG7, SNHG8, SNIP1, SNN, SNORA13, SNORA14B, SNORA16A, SNORA17A, SNORA21, SNORA24, SNORA24B, SNORA26, SNORA50C, SNORA56, SNORA57, SNORA62, SNORA71E, SNORA78, SNORA7A, SNORD104, SNORD12C,
SNORD13, SNORD15A, SNORD1C, SNORD2, SNORD25, SNORD26, SNORD27, SNORD33, SNORD3J, SNORD42B, SNORD43, SNORD45C, SNORD48, SNORD50B, SNORD52, SNORD54, SNORD55, SNORD58B, SNORD59A, SNORD60, SNORD84, SNORD96A, SNRK, SNRNP200, SNRNP25,
SNRNP27, SNRNP35, SNRNP40, SNRNP48, SNRNP70, SNRPA, SNRPA1, SNRPA1-DT, SNRPB, SNRPC, SNRPD1, SNRPD2, SNRPD3, SNRPE, SNRPF, SNRPF-DT, SNRPG, SNTB2, SNTG1, SNU13, SNUPN, SNW1, SNX1, SNX10, SNX10-AS1,
SNX11, SNX12, SNX13, SNX14, SNX15, SNX16, SNX17, SNX18, SNX19, SNX2, SNX21, SNX22, SNX24, SNX25, SNX27, SNX29, SNX3, SNX30, SNX30-DT, SNX33, SNX4, SNX5, SNX6, SNX8, SNX9,
SOAT1, SOCS1, SOCS2, SOCS2-AS1, SOCS3, SOCS3-DT, SOCS4, SOCS5, SOCS7, SOD1, SOD2, SON, SORBS3, SORD, SORT1, SOS1, SOS2, SOWAHC, SOX12, SOX18, SOX2-OT, SP1, SP100, SP140L, SP3,
SP4, SP5, SP6, SP7, SP8, SP9, SPA17, SPACA5, SPACA6, SPACA9, SPAG1, SPAG17, SPAG4, SPAG5, SPAG7, SPAG9, SPART, SPART-AS1, SPAST, SPATA13, SPATA17, SPATA2, SPATA20, SPATA2L, SPATA33,
SPATA4, SPATA41, SPATA6, SPATA7, SPATC1L, SPATS2, SPC24, SPC25, SPCS1, SPCS2, SPCS3, SPCS3-AS1, SPDL1, SPDYA, SPDYC, SPECC1, SPECC1-DT, SPECC1L, SPECC1L-ADORA2A, SPEF2, SPEN, SPEN-AS1, SPESP1, SPG11, SPG21,
SPHK1, SPHK2, SPICE1, SPIDR, SPIN1, SPIN4, SPINDOC, SPINK4, SPINT1, SPIRE1, SPIRE2, SPMAP2L, SPMIP4, SPMIP8, SPNS1, SPO11, SPOCD1, SPOCK1, SPOP, SPOPL, SPOUT1, SPPL2A, SPPL2B, SPPL3, SPR,
SPRED1, SPRED2, SPRING1, SPRTN, SPRY2, SPRY4, SPRYD3, SPRYD4, SPRYD7, SPSB3, SPTAN1, SPTB, SPTBN1, SPTBN4, SPTLC1, SPTLC2, SPTSSA, SPTY2D1, SQLE, SQLE-DT, SQOR, SQSTM1, SRA1, SRBD1, SRCAP,
SRCAP-AS1, SRCIN1, SRD5A1, SRD5A3, SRD5A3-AS1, SREBF1, SREBF2, SREK1, SREK1IP1, SRF, SRFBP1, SRGAP1, SRGAP2, SRGAP2C, SRGAP3, SRGN, SRI, SRM, SRP14, SRP14-DT, SRP19, SRP54, SRP68, SRP72, SRP9,
SRPK1, SRPK2, SRPRA, SRPRB, SRR, SRRD, SRRM1, SRRM2, SRRM2-AS1, SRRM3, SRRM5, SRRT, SRSF1, SRSF10, SRSF11, SRSF2, SRSF3, SRSF4, SRSF5, SRSF6, SRSF7, SRSF8, SRSF9, SRXN1, SS18,
SS18L1, SS18L2, SSB, SSBP1, SSBP2, SSBP3, SSBP4, SSC4D, SSH1, SSH2, SSNA1, SSPOP, SSR1, SSR2, SSR3, SSR4, SSR4P1, SSRP1, SSTR5-AS1, SSU72, SSU72-AS1, SSUH2, SSX1, SSX2IP, ST13,
ST20, ST20-MTHFS, ST3GAL1, ST3GAL4, ST3GAL5, ST6GAL1, ST6GALNAC1, ST6GALNAC3, ST6GALNAC4, ST6GALNAC6, ST7-OT4, ST7L, ST8SIA6, ST8SIA6-AS1, STAG1, STAG1-DT, STAG2, STAG3, STAG3L5P, STAM, STAM-DT, STAM2, STAMBP, STAP2, STAR,
STARD10, STARD3NL, STARD4, STARD5, STARD6, STARD7, STARD8, STARD9, STAT1, STAT2, STAT3, STAT4-AS1, STAT5A, STAT5B, STAT6, STAU1, STAU2, STC2, STEAP3, STEEP1, STIL, STIM1, STIM1-AS1, STIM2, STIM2-AS1,
STIMATE, STIMATE-MUSTN1, STING1, STIP1, STK10, STK11, STK11IP, STK16, STK17A, STK17B, STK24, STK25, STK26, STK3, STK32B, STK32C, STK35, STK36, STK38, STK38L, STK4, STK4-DT, STK40, STKLD1, STMN1,
STMN3, STMP1, STN1, STOM, STOML1, STOML2, STON2, STOX1, STPG1, STRADA, STRAP, STRBP, STRIP1, STRIP2, STRN, STRN3, STRN4, STT3A, STT3A-AS1, STT3B, STUB1, STX10, STX11, STX12, STX16,
STX16-NPEPL1, STX17, STX18, STX18-AS1, STX1A, STX1B, STX2, STX3, STX4, STX5, STX5-DT, STX8, STXBP1, STXBP3, STXBP4, STXBP5, STXBP5-AS1, STXBP5L, STYK1, STYX, STYXL1, SUB1, SUCLA2, SUCLA2-AS1, SUCLG1,
SUCLG2, SUCLG2-DT, SUCO, SUDS3, SUFU, SUGCT, SUGP1, SUGP2, SUGT1, SUGT1-DT, SUGT1P1, SUGT1P4-STRA6LP, SUGT1P4-STRA6LP-CCDC180, SULT2B1, SUMF2, SUMO1, SUMO2, SUMO3, SUN1, SUN2, SUOX, SUPT16H, SUPT20H, SUPT3H, SUPT4H1,
SUPT5H, SUPT6H, SUPT7L, SUPV3L1, SURF1, SURF2, SURF4, SUSD1, SUSD3, SUSD6, SUV39H2, SUZ12, SVBP, SVIL, SVIL-AS1, SVIP, SVOP, SWI5, SWT1, SYAP1, SYBU, SYCE1L, SYCE2, SYCE3, SYCP2,
SYDE2, SYF2, SYK, SYMPK, SYN1, SYNC, SYNCRIP, SYNE1, SYNE2, SYNE3-AS1, SYNGAP1, SYNGR2, SYNGR3, SYNGR4, SYNJ1, SYNJ2, SYNJ2BP, SYNJ2BP-COX16, SYNM, SYNPO2L, SYNRG, SYP, SYPL1, SYPL2, SYS1,
SYS1-DBNDD2, SYT10, SYT3, SYT5, SYT7, SYT8, SYTL1, SYTL2, SYVN1, SZRD1, TAB1, TAB2, TAB3, TACC1, TACC3, TACO1, TADA1, TADA2A, TADA2B, TADA3, TAF1, TAF10, TAF11, TAF12, TAF13,
TAF15, TAF1A, TAF1A-AS1, TAF1B, TAF1C, TAF1D, TAF2, TAF3, TAF4, TAF4B, TAF5, TAF5L, TAF6, TAF7, TAF8, TAF9B, TAFA2, TAFAZZIN, TAGAP-AS1, TAGLN2, TAL1, TALDO1, TAMALIN, TAMM41, TANC1,
TANGO2, TANGO6, TAOK1, TAOK2, TAOK3, TAP1, TAP2, TAPBP, TAPT1, TAPT1-AS1, TARBP2, TARS1, TARS2, TARS3, TAS1R1, TASOR, TASOR2, TAT-AS1, TATDN1, TATDN2, TATDN3, TAX1BP1, TAX1BP1-AS1, TAX1BP3, TBC1D1,
TBC1D10A, TBC1D10B, TBC1D10C, TBC1D12, TBC1D13, TBC1D14, TBC1D15, TBC1D16, TBC1D17, TBC1D19, TBC1D2, TBC1D20, TBC1D22A, TBC1D22B, TBC1D23, TBC1D24, TBC1D25, TBC1D2B, TBC1D31, TBC1D32, TBC1D5, TBC1D8, TBC1D8-AS1, TBC1D8B, TBC1D9B,
TBCA, TBCB, TBCC, TBCCD1, TBCD, TBCK, TBK1, TBKBP1, TBL1X, TBL1XR1, TBL2, TBL3, TBP, TBPL1, TBR1, TBX1, TBX10, TBX18, TBX3, TBX6, TBXA2R, TBXAS1, TCAF1, TCAIM, TCAM1P,
TCAP, TCEA1, TCEA2, TCEANC, TCEANC2, TCERG1, TCF12, TCF15, TCF19, TCF20, TCF25, TCF3, TCF4, TCF7, TCF7L1, TCFL5, TCHP, TCIRG1, TCN2, TCOF1, TCP1, TCP10L, TCP11L1, TCP11L2, TCTA,
TCTN1, TCTN2, TCTN3, TDG, TDH, TDH-AS1, TDP1, TDP2, TDRD12, TDRD3, TDRD7, TDRKH, TDRKH-AS1, TDRP, TEAD1, TEAD2, TEAD3, TEAD4, TEC, TECPR1, TECPR2, TECR, TEDC1, TEDC2, TEDC2-AS1,
TEF, TEFM, TELO2, Telomerase-vert, TEN1, TEN1-CDK3, TENT2, TENT4A, TENT4B, TENT5A, TENT5B, TENT5C, TENT5C-DT, TENT5D, TEP1, TEPSIN, TERC, TERF1, TERF2, TERT, TES, TESC, TESK1, TESK2, TESMIN,
TET1, TET2, TET3, TEX10, TEX14, TEX14BP, TEX19, TEX2, TEX22, TEX264, TEX28, TEX30, TEX38, TEX56P, TEX9, TFAM, TFAP2A, TFAP2C, TFAP4, TFB1M, TFB2M, TFCP2, TFCP2L1, TFDP1, TFDP2,
TFE3, TFEB, TFF1, TFG, TFIP11, TFIP11-DT, TFPI2, TFPT, TFR2, TFRC, TGDS, TGFA, TGFB1, TGFB2, TGFBR3, TGFBRAP1, TGIF1, TGIF2, TGM2, TGM5, TGOLN2, TGS1, THADA, THAP1, THAP10,
THAP11, THAP12, THAP3, THAP4, THAP5, THAP7, THAP7-AS1, THAP8, THAP9, THAP9-AS1, THBS3, THBS3-AS1, THBS4-AS1, THEM4, THEM6, THEMIS2, THNSL1, THOC1, THOC2, THOC3, THOC5, THOC6, THOP1, THRA, THRAP3,
THSD4, THTPA, THUMPD1, THUMPD2, THUMPD3, THUMPD3-AS1, THYN1, TIA1, TIAL1, TIAM1, TIAM1-AS1, TICAM1, TICAM2, TICRR, TIFA, TIGAR, TIGD1, TIGD3, TIGD4, TIGD5, TIGD6, TIGD7, TIMCC, TIMELESS, TIMM10,
TIMM10B, TIMM13, TIMM17A, TIMM17B, TIMM21, TIMM22, TIMM23, TIMM23B, TIMM29, TIMM44, TIMM50, TIMM8A, TIMMDC1, TIMP1, TINAGL1, TINF2, TIPARP, TIPE1, TIPIN, TIPRL, TIRAP, TJAP1, TJP1, TJP2, TJP3,
TK1, TK2, TKFC, TKT, TLCD1, TLCD3A, TLCD3B, TLCD4, TLCD4-RWDD3, TLDC2, TLE1, TLE2, TLE3, TLE4, TLE5, TLE6, TLK1, TLK2, TLL2, TLN1, TLN2, TLNRD1, TLR5, TM2D1, TM2D2,
TM2D3, TM4SF1, TM4SF1-AS1, TM4SF19, TM4SF19-AS1, TM7SF2, TM7SF3, TM9SF1, TM9SF2, TM9SF3, TM9SF4, TMA16, TMA7, TMA7B, TMBIM1, TMBIM4, TMBIM6, TMC4, TMC5-AS1, TMC6, TMC7, TMC8, TMCC1, TMCC1-DT, TMCC2,
TMCC3, TMCO1, TMCO4, TMCO6, TMED1, TMED10, TMED2, TMED4, TMED5, TMED7, TMED7-TICAM2, TMED8, TMED9, TMEM101, TMEM102, TMEM106B, TMEM106C, TMEM107, TMEM108, TMEM109-DT, TMEM11, TMEM11-DT, TMEM115, TMEM116, TMEM117,
TMEM120A, TMEM120B, TMEM121, TMEM126A, TMEM126B, TMEM127, TMEM128, TMEM129, TMEM131, TMEM131L, TMEM132B, TMEM134, TMEM135, TMEM138, TMEM141, TMEM143, TMEM145, TMEM14A, TMEM14B, TMEM14B-DT, TMEM14C, TMEM150A, TMEM150B, TMEM160, TMEM161A,
TMEM161B, TMEM161B-DT, TMEM164, TMEM165, TMEM167A, TMEM167B, TMEM167B-DT, TMEM168, TMEM169, TMEM17, TMEM170A, TMEM175, TMEM177, TMEM179, TMEM179B, TMEM18, TMEM181, TMEM183A, TMEM184B, TMEM184C, TMEM187, TMEM190, TMEM191A, TMEM191B, TMEM191C,
TMEM192, TMEM198, TMEM198B, TMEM200A, TMEM200B, TMEM201, TMEM203, TMEM205, TMEM208, TMEM209, TMEM214, TMEM217, TMEM219, TMEM221, TMEM222, TMEM225B, TMEM230, TMEM231, TMEM234, TMEM237, TMEM238L, TMEM242, TMEM243, TMEM245, TMEM248,
TMEM25, TMEM250, TMEM254, TMEM255B, TMEM256, TMEM258, TMEM259, TMEM260, TMEM263, TMEM263-DT, TMEM266, TMEM267, TMEM268, TMEM272, TMEM273, TMEM278, TMEM30A-DT, TMEM33, TMEM35B, TMEM37, TMEM38B, TMEM39A, TMEM39B, TMEM41A, TMEM41B,
TMEM43, TMEM44, TMEM45A, TMEM50A, TMEM50B, TMEM51, TMEM52, TMEM53, TMEM54, TMEM59, TMEM60, TMEM62, TMEM63B, TMEM65, TMEM67, TMEM68, TMEM69, TMEM70, TMEM72-AS1, TMEM74B, TMEM79, TMEM80, TMEM82, TMEM86A, TMEM87A,
TMEM87B, TMEM8B, TMEM9, TMEM91, TMEM94, TMEM97, TMEM98, TMEM9B, TMF1, TMPO, TMPO-AS1, TMPOP2, TMPPE, TMPRSS3, TMPRSS4, TMSB10, TMSB15A, TMSB4X, TMSB4XP4, TMTC1, TMTC2, TMTC3, TMTC4, TMUB1, TMUB2,
TMX1, TMX3, TMX4, TNFAIP3, TNFAIP8, TNFRSF10A-DT, TNFRSF10B, TNFRSF10B-AS1, TNFRSF11A, TNFRSF1A, TNFRSF1B, TNFRSF8, TNFSF12, TNFSF9, TNIK, TNIP1, TNIP2, TNK2, TNKS, TNKS2, TNKS2-DT, TNNC2, TNNT1, TNPO1, TNPO2,
TNPO3, TNRC6A, TNRC6C, TNRC6C-AS1, TOB1, TOB1-AS1, TOB2, TOE1, TOGARAM1, TOLLIP, TOLLIP-DT, TOM1, TOM1L1, TOM1L2, TOMM20, TOMM20L, TOMM22, TOMM34, TOMM40, TOMM40L, TOMM5, TOMM6, TOMM7, TONSL, TOP1,
TOP1MT, TOP2A, TOP2B, TOP3A, TOP3B, TOP6BL, TOPAZ1, TOPBP1, TOR1A, TOR1AIP1, TOR1AIP2, TOR1B, TOR2A, TOR3A, TOR4A, TOX-DT, TOX4, TP53, TP53BP1, TP53I11, TP53I13, TP53INP1, TP53RK, TP53TG1, TP53TG5,
TPCN1, TPCN2, TPD52, TPD52L1, TPD52L2, TPGS1, TPGS2, TPH2, TPI1P2, TPK1, TPM1, TPM3, TPM3P9, TPM4, TPMT, TPP1, TPP2, TPPP, TPPP3, TPR, TPRA1, TPRG1L, TPRKB, TPRN, TPST1,
TPST2, TPTEP1, TPX2, TRA2A, TRA2B, TRABD, TRABD-AS1, TRADD, TRAF2, TRAF3, TRAF3IP2-AS1, TRAF4, TRAF5, TRAF6, TRAF7, TRAIP, TRAK1, TRAK2, TRAM1, TRAP1, TRAPPC1, TRAPPC10, TRAPPC11, TRAPPC12, TRAPPC13,
TRAPPC14, TRAPPC2, TRAPPC2B, TRAPPC3, TRAPPC4, TRAPPC5, TRAPPC6A, TRAPPC6B, TRAPPC9, TRBV29OR9-2, TRCR1, TRDMT1, TREX1, TREX2, TRG-AS1, TRGV1, TRGV7, TRIAP1, TRIB1, TRIB2, TRIB3, TRIM11, TRIM11-AS1, TRIM13, TRIM14,
TRIM23, TRIM24, TRIM25, TRIM26, TRIM27, TRIM28, TRIM3, TRIM32, TRIM33, TRIM35, TRIM36, TRIM37, TRIM39, TRIM4, TRIM41, TRIM44, TRIM45, TRIM46, TRIM47, TRIM5, TRIM52, TRIM56, TRIM58, TRIM59, TRIM59-IFT80,
TRIM62, TRIM65, TRIM68, TRIM69, TRIM9, TRIO, TRIOBP, TRIP10, TRIP11, TRIP13, TRIP4, TRIQK, TRIR, TRIT1, TRMO, TRMT1, TRMT10A, TRMT10B, TRMT10C, TRMT11, TRMT112, TRMT13, TRMT1L, TRMT2A, TRMT2B,
TRMT44, TRMT5, TRMT6, TRMT61A, TRMT61B, TRMU, TRNAU1AP, TRNP1, TRNT1, TROAP, TRPA1, TRPC1, TRPC3, TRPM7, TRPV2, TRRAP, TRUB1, TRUB2, TSACC, TSC2, TSC22D1, TSC22D2, TSC22D4, TSEN15, TSEN2,
TSEN34, TSEN54, TSFM, TSG101, TSGA10, TSKU, TSKU-AS1, TSLIG1, TSLIG2, TSLIG3C, TSLP, TSN, TSNARE1, TSNAX, TSNAX-DISC1, TSNAX-DT, TSPAN10, TSPAN11, TSPAN12, TSPAN13, TSPAN14, TSPAN15, TSPAN17, TSPAN19, TSPAN3,
TSPAN31, TSPAN4, TSPAN5, TSPAN7, TSPEAR-AS1, TSPO, TSPOAP1, TSPOAP1-AS1, TSPYL1, TSPYL2, TSPYL4, TSR1, TSR2, TSR3, TSSC4, TSSK3, TSSK6, TST, TSTD2, TSTD3, TTBK1, TTBK2, TTC1, TTC12, TTC12-DT,
TTC13, TTC14, TTC14-DT, TTC16, TTC19, TTC21A, TTC21B, TTC23, TTC23L, TTC23L-AS1, TTC27, TTC28-AS1, TTC3, TTC31, TTC32, TTC33, TTC34, TTC36-AS1, TTC38, TTC39A, TTC39B, TTC4, TTC41P, TTC6, TTC7A,
TTC8, TTC9B, TTC9C, TTF1, TTF2, TTI1, TTI2, TTK, TTL, TTLL1, TTLL11, TTLL12, TTLL4, TTLL5, TTLL6, TTLL7, TTLL9, TTPA, TTPAL, TTYH1, TTYH3, TUB, TUBA1A, TUBA1B, TUBA1C,
TUBA3FP, TUBA4A, TUBB, TUBB1, TUBB2A, TUBB2B, TUBB3, TUBB4B, TUBD1, TUBE1, TUBG1, TUBGCP2, TUBGCP3, TUBGCP5, TUBGCP6, TUFM, TUFT1, TULP3, TUSC1, TUSC2, TUSC3, TUT1, TUT4, TUT7, TWF1,
TWF2, TWF2-DT, TWNK, TWSG1, TWSG1-DT, TXLNA, TXLNG, TXN, TXN2, TXNDC11, TXNDC12, TXNDC15, TXNDC16, TXNDC17, TXNDC5, TXNDC9, TXNIP, TXNL1, TXNL4A, TXNL4B, TXNRD1, TXNRD2, TXNRD3, TYK2, TYMS,
TYRO3, TYW1, TYW2, TYW3, TZMP1, U2AF1L4, U2AF2, U2SURP, U2SURP-AS1, U47924.2, UACA, UAP1, UBA1, UBA2, UBA3, UBA52, UBA6, UBA6-DT, UBAC1, UBAC2, UBAC2-AS1, UBALD1, UBALD2, UBAP1, UBAP2,
UBAP2L, UBB, UBC, UBE2A, UBE2B, UBE2C, UBE2D1, UBE2D2, UBE2D3, UBE2D4, UBE2E1, UBE2E2, UBE2E2-DT, UBE2E3, UBE2F, UBE2F-SCLY, UBE2G1, UBE2G2, UBE2H, UBE2J2, UBE2K, UBE2L3, UBE2L5, UBE2M, UBE2N,
UBE2O, UBE2Q1, UBE2Q2, UBE2Q2P1, UBE2S, UBE2T, UBE2V1, UBE2V1P4, UBE2V2, UBE2W, UBE2Z, UBE3A, UBE3B, UBE3C, UBE3D, UBE4A, UBE4B, UBFD1, UBIAD1, UBL3, UBL4A, UBL5, UBL7, UBL7-DT, UBLCP1,
UBN1, UBN2, UBOX5, UBP1, UBQLN1, UBQLN1-AS1, UBQLN2, UBQLN4, UBR2, UBR3, UBR4, UBR5, UBR7, UBTD1, UBTF, UBXN1, UBXN10, UBXN11, UBXN2A, UBXN2B, UBXN4, UBXN6, UBXN7, UBXN8, UCHL3,
UCHL5, UCK1, UCP2, UEVLD, UFC1, UFD1, UFD1-AS1, UFL1, UFM1, UFSP1, UFSP2, UGCG, UGDH, UGDH-AS1, UGGT1, UGGT2, UGT8, UHMK1, UHRF1, UHRF2, UIMC1, ULBP1, ULBP2, ULBP3, ULK1,
ULK2, ULK3, ULK4, UMAD1, UMPS, UNC119, UNC119B, UNC13A, UNC13B, UNC13D, UNC45A, UNC50, UNC5B, UNC79, UNC93B1, UNG, UNK, UNKL, UNKL-AS1, UPF1, UPF2, UPF3A, UPF3B, UPP1, UPP2,
UPRT, UQCC1, UQCC2, UQCC4, UQCC5, UQCC6, UQCR10, UQCR11, UQCRB, UQCRC1, UQCRC2, UQCRFS1-DT, UQCRH, UQCRQ, URAHP, URB1, URB2, URGCP, URGCP-MRPS24, URI1, URM1, UROD, UROS, USB1, USE1,
USF1, USF2, USF3, USH1G, USHBP1, USO1, USP1, USP10, USP11, USP12, USP13, USP14, USP15, USP19, USP2, USP2-AS1, USP20, USP21, USP22, USP24, USP25, USP27X, USP27X-DT, USP28, USP3,
USP3-AS1, USP30, USP31, USP32, USP33, USP34, USP34-DT, USP35, USP36, USP37, USP38, USP38-DT, USP39, USP4, USP40, USP41P, USP42, USP45, USP47, USP48, USP49, USP5, USP51, USP53, USP54,
USP6NL, USP7, USP8, USP9X, USPL1, UTP11, UTP15, UTP18, UTP20, UTP23, UTP25, UTP3, UTP4, UTP6, UTS2B, UVRAG, UVSSA, UXS1, UXT, UXT-AS1, VAC14, VAMP2, VAMP3, VAMP4, VAMP7,
VAMP8, VANGL2, VAPA, VAPB, VARS1, VARS2, VASH2, VASN, VASP, VAT1, Vault-3, VAV2, VAV3, VAX2, VBP1, VCF1, VCF2, VCPIP1, VCPKMT, VDAC1, VDAC2, VDAC3, VDR, VEGFA, VEGFB,
VEPH1, VEZF1, VEZT, VGF, VGLL4, VHL, VILL, VIM, VIPAS39, VIRMA, VIRMA-DT, VKORC1, VKORC1L1, VMA12, VMA21, VMA22, VMP1, VOPP1, VPS11, VPS13A, VPS13B, VPS13B-DT, VPS13C, VPS13D, VPS16,
VPS18, VPS26A, VPS26B, VPS26C, VPS28, VPS29, VPS33A, VPS33B, VPS33B-DT, VPS35, VPS35L, VPS36, VPS37A, VPS37B, VPS37C, VPS37D, VPS41, VPS45, VPS4A, VPS4B, VPS50, VPS51, VPS53, VPS54, VPS72,
VPS8, VPS9D1, VRK1, VRK2, VRK3, VRTN, VSIG10, VSIG10L, VSIR, VSNL1, VSTM4, VTA1, VTI1A, VTI1B, VTN, VTRNA1-1, VTRNA1-2, VTRNA1-3, VTRNA2-1, VWA1, VWA3B, VWA7, VWA8, VWA8-AS1, VWDE,
WAC, WAPL, WAPL-DT, WARS1, WARS2-AS1, WAS, WASF1, WASF2, WASHC2C, WASHC2FP, WASHC3, WASHC4, WASHC5, WASL, WASL-DT, WBP11, WBP2, WBP4, WDCP, WDFY1, WDFY2, WDHD1, WDPCP, WDR1, WDR12,
WDR13, WDR18, WDR19, WDR20, WDR24, WDR25, WDR27, WDR3, WDR31, WDR33, WDR35, WDR35-DT, WDR36, WDR37, WDR38, WDR4, WDR41, WDR43, WDR44, WDR45, WDR45B, WDR46, WDR47, WDR48, WDR5,
WDR53, WDR54, WDR55, WDR59, WDR6, WDR62, WDR7, WDR70, WDR73, WDR74, WDR75, WDR76, WDR77, WDR81, WDR82, WDR83, WDR87, WDR89, WDR90, WDR97, WDSUB1, WDTC1, WEE1, WEE2-AS1, WFDC3,
WFIKKN1, WFS1, WHAMM, WHR1, WHRN, WIPF2, WIPF3, WIPI1, WIPI2, WIZ, WNK1, WNK2, WNK4, WNT1, WNT11, WNT16, WNT2B, WNT3, WNT7B, WNT9A, WRAP53, WRAP73, WRN, WRNIP1, WSB1,
WSB2, WSCD2, WT1, WT1-AS, WTAP, WWC3, WWOX, WWP1, WWP2, XAB2, XBP1, XIAP, XIST, XK, XKR4-AS1, XKR9, XNDC1N, XPA, XPC, XPNPEP1, XPNPEP3, XPO1, XPO4, XPO5, XPO6,
XPOT, XPOTP1, XPR1, XRCC1, XRCC2, XRCC3, XRCC4, XRCC5, XRCC6, XRN1, XRN2, XRRA1, XTBD1, XXYLT1, XYLB, XYLT2, YAE1, YAE1-DT, YAF2, YAP1, YARS1, YARS2, YBEY, YBX1, YBX2,
YBX3, YDJC, YEATS2, YEATS4, YES1, YIF1A, YIF1B, YIPF1, YIPF2, YIPF3, YIPF4, YIPF5, YIPF6, YJU2, YJU2B, YKT6, YLPM1, YME1L1, YOD1, YPEL1, YPEL3, YPEL3-DT, YPEL5, YRDC, YTHDC1,
YTHDC2, YTHDF1, YTHDF2, YTHDF3, YWHAB, YWHAE, YWHAG, YWHAH, YWHAQ, YWHAZ, YY1, YY1AP1, Y_RNA, Z82244.2, Z93241.1, Z93930.2, Z94721.1, Z95114.4, Z98752.4, Z98884.1, Z99572.1, Z99774.1, Z99943.1, ZAR1L, ZBBX,
ZBED11, ZBED4, ZBED5, ZBED5-AS1, ZBED6, ZBED8, ZBED8L, ZBTB1, ZBTB11, ZBTB12, ZBTB14, ZBTB16, ZBTB17, ZBTB21, ZBTB22, ZBTB24, ZBTB25, ZBTB26, ZBTB3, ZBTB32, ZBTB33, ZBTB34, ZBTB35, ZBTB38, ZBTB39,
ZBTB4, ZBTB40, ZBTB41, ZBTB43, ZBTB45, ZBTB46, ZBTB48, ZBTB49, ZBTB5, ZBTB7A, ZBTB8B, ZBTB9, ZC2HC1C, ZC3H10, ZC3H11A, ZC3H12A, ZC3H12C, ZC3H13, ZC3H14, ZC3H15, ZC3H18, ZC3H3, ZC3H4, ZC3H6, ZC3H7A,
ZC3H7B, ZC3H8, ZC3HAV1, ZC3HC1, ZC4H2, ZCCHC10, ZCCHC17, ZCCHC2, ZCCHC24, ZCCHC4, ZCCHC7, ZCCHC8, ZCCHC9, ZCRB1, ZCWPW1, ZCWPW2, ZDHHC1, ZDHHC12, ZDHHC13, ZDHHC14, ZDHHC16, ZDHHC17, ZDHHC18, ZDHHC20, ZDHHC24,
ZDHHC3, ZDHHC4, ZDHHC5, ZDHHC6, ZDHHC7, ZDHHC8, ZDHHC8BP, ZDHHC9, ZEB1, ZEB1-AS1, ZEB2, ZEB2-AS1, ZER1, ZFAND1, ZFAND2A, ZFAND2A-DT, ZFAND2B, ZFAND4, ZFAND5, ZFAND6, ZFAS1, ZFHX2, ZFHX3-AS1, ZFP1, ZFP14,
ZFP30, ZFP36, ZFP36L1, ZFP36L2, ZFP37, ZFP57, ZFP62, ZFP64, ZFP69, ZFP69B, ZFP82, ZFP90, ZFP91, ZFPL1, ZFPM1, ZFPM1-AS1, ZFPM2, ZFR, ZFTA, ZFTRAF1, ZFX, ZFX-AS1, ZFYVE1, ZFYVE16, ZFYVE19,
ZFYVE21, ZFYVE26, ZFYVE27, ZFYVE28, ZFYVE9, ZGPAT, ZGRF1, ZHX1, ZHX1-C8orf76, ZHX3, ZIC2, ZIK1, ZKSCAN1, ZKSCAN2, ZKSCAN2-DT, ZKSCAN3, ZKSCAN4, ZKSCAN5, ZKSCAN8, ZMAT1, ZMAT2, ZMAT3, ZMAT5, ZMIZ1, ZMIZ1-AS1,
ZMIZ2, ZMYM1, ZMYM3, ZMYM4, ZMYM5, ZMYM6, ZMYND10, ZMYND11, ZMYND12, ZMYND19, ZMYND8, ZNF10, ZNF100, ZNF101, ZNF106, ZNF107, ZNF12, ZNF121, ZNF133, ZNF134, ZNF136, ZNF138, ZNF14, ZNF140, ZNF141,
ZNF142, ZNF143, ZNF143-AS1, ZNF146, ZNF148, ZNF155, ZNF16, ZNF160, ZNF165, ZNF169, ZNF17, ZNF174, ZNF175, ZNF18, ZNF180, ZNF181, ZNF182, ZNF184, ZNF185, ZNF189, ZNF19, ZNF2, ZNF200, ZNF202, ZNF205,
ZNF207, ZNF211, ZNF212, ZNF213, ZNF213-AS1, ZNF214, ZNF215, ZNF217, ZNF219, ZNF22-AS1, ZNF221, ZNF224, ZNF225, ZNF225-AS1, ZNF227, ZNF229, ZNF23, ZNF230, ZNF230-DT, ZNF232, ZNF232-AS1, ZNF235, ZNF236, ZNF236-DT, ZNF239,
ZNF24, ZNF248, ZNF25, ZNF25-DT, ZNF250, ZNF252P, ZNF252P-AS1, ZNF253, ZNF254, ZNF256, ZNF257, ZNF26, ZNF260, ZNF263, ZNF264, ZNF266, ZNF267, ZNF268, ZNF271P, ZNF273, ZNF274, ZNF276, ZNF277, ZNF28, ZNF280B,
ZNF280C, ZNF280D, ZNF281, ZNF283, ZNF284, ZNF285, ZNF286A, ZNF292, ZNF296, ZNF3, ZNF30, ZNF300, ZNF302, ZNF304, ZNF311, ZNF316, ZNF317, ZNF318, ZNF319, ZNF32, ZNF320, ZNF321P, ZNF322, ZNF324, ZNF324B,
ZNF326, ZNF329, ZNF331, ZNF333, ZNF335, ZNF337, ZNF337-AS1, ZNF33A, ZNF33B, ZNF341-AS1, ZNF343, ZNF345, ZNF346, ZNF347, ZNF35, ZNF354A, ZNF354B, ZNF358, ZNF367, ZNF37A, ZNF37BP, ZNF382, ZNF383, ZNF384, ZNF385A,
ZNF391, ZNF394, ZNF395, ZNF396, ZNF397, ZNF398, ZNF407, ZNF408, ZNF41, ZNF410, ZNF414, ZNF416, ZNF417, ZNF418, ZNF419, ZNF420, ZNF425, ZNF426, ZNF426-DT, ZNF429, ZNF43, ZNF430, ZNF431, ZNF432, ZNF436,
ZNF436-AS1, ZNF438, ZNF44, ZNF440, ZNF441, ZNF442, ZNF443, ZNF444, ZNF445, ZNF446, ZNF449, ZNF45, ZNF451, ZNF454, ZNF460, ZNF460-AS1, ZNF473, ZNF48, ZNF483, ZNF484, ZNF485, ZNF486, ZNF487, ZNF488, ZNF490,
ZNF491, ZNF492, ZNF493, ZNF496, ZNF497, ZNF500, ZNF501, ZNF503, ZNF510, ZNF511, ZNF511-PRAP1, ZNF512, ZNF512B, ZNF513, ZNF514, ZNF517, ZNF518A, ZNF518B, ZNF519, ZNF521, ZNF524, ZNF525, ZNF526, ZNF527, ZNF529,
ZNF529-AS1, ZNF530, ZNF540, ZNF542P, ZNF543, ZNF544, ZNF546, ZNF547, ZNF548, ZNF551, ZNF552, ZNF554, ZNF555, ZNF557, ZNF559, ZNF559-ZNF177, ZNF561, ZNF561-AS1, ZNF562, ZNF563, ZNF564, ZNF565, ZNF566, ZNF566-AS1, ZNF567,
ZNF568, ZNF569, ZNF56P, ZNF57, ZNF570, ZNF571, ZNF572, ZNF574, ZNF575, ZNF576, ZNF579, ZNF580, ZNF581, ZNF582, ZNF582-DT, ZNF583, ZNF584, ZNF585B, ZNF586, ZNF587B, ZNF589, ZNF592, ZNF593, ZNF594, ZNF594-DT,
ZNF595, ZNF598, ZNF599, ZNF600, ZNF605, ZNF607, ZNF609, ZNF611, ZNF613, ZNF614, ZNF615, ZNF616, ZNF618, ZNF619, ZNF620, ZNF621, ZNF623, ZNF624, ZNF625, ZNF627, ZNF628, ZNF629, ZNF630, ZNF638, ZNF639,
ZNF644, ZNF646, ZNF649, ZNF652, ZNF652-AS1, ZNF653, ZNF655, ZNF66, ZNF664, ZNF665, ZNF668, ZNF669, ZNF670, ZNF670-ZNF695, ZNF671, ZNF672, ZNF674, ZNF674-AS1, ZNF675, ZNF677, ZNF678, ZNF680, ZNF681, ZNF682, ZNF684,
ZNF687, ZNF688, ZNF689, ZNF69, ZNF691, ZNF691-DT, ZNF692, ZNF692-DT, ZNF695, ZNF696, ZNF699, ZNF70, ZNF701, ZNF702P, ZNF703, ZNF708, ZNF709, ZNF710, ZNF713, ZNF714, ZNF718, ZNF721, ZNF724, ZNF726, ZNF730,
ZNF732, ZNF736, ZNF738, ZNF74, ZNF740, ZNF746, ZNF747, ZNF747-DT, ZNF749, ZNF75D, ZNF76, ZNF761, ZNF765, ZNF766, ZNF767P, ZNF768, ZNF77, ZNF770, ZNF771, ZNF773, ZNF775, ZNF776, ZNF778, ZNF778-DT, ZNF780A,
ZNF780B, ZNF781, ZNF782, ZNF783, ZNF784, ZNF785, ZNF786, ZNF787, ZNF789, ZNF790, ZNF791, ZNF799, ZNF800, ZNF805, ZNF808, ZNF81, ZNF813, ZNF816, ZNF816-ZNF321P, ZNF821, ZNF823, ZNF826P, ZNF829, ZNF83, ZNF830,
ZNF833P, ZNF837, ZNF839, ZNF84, ZNF84-DT, ZNF841, ZNF843, ZNF845, ZNF85, ZNF850, ZNF850-DT, ZNF852, ZNF860, ZNF862, ZNF865, ZNF875, ZNF876P, ZNF878, ZNF879, ZNF891, ZNF892, ZNF90, ZNF92, ZNF93, ZNF98,
ZNFX1, ZNHIT1, ZNHIT2, ZNHIT3, ZNHIT6, ZNRD2, ZNRF1, ZNRF2, ZNRF3, ZP3, ZPR1, ZRANB2, ZRANB2-DT, ZRANB3, ZRSR2, ZSCAN10, ZSCAN16-AS1, ZSCAN2, ZSCAN20, ZSCAN21, ZSCAN22, ZSCAN23, ZSCAN29, ZSCAN30, ZSCAN31,
ZSCAN32, ZSCAN5A, ZSCAN5A-AS1, ZSCAN9, ZSWIM1, ZSWIM2, ZSWIM3, ZSWIM4, ZSWIM5, ZSWIM6, ZSWIM7, ZSWIM8, ZSWIM9, ZW10, ZWILCH, ZWINT, ZXDC, ZYG11A, ZYG11B, ZYX, ZZEF1, ZZZ3
